Organism: Mus musculus
Source: Rat Genome Database disease ontology annotations
Evidence codes: IAGP association of genotype and phenotype; ISO sequence orthology

Genes annotated directly (3):
- Igfbp3 (insulin-like growth factor binding protein 3): treatment, ISO PMID:16703326
- Otc (ornithine transcarbamylase): IAGP from MouseDO; IAGP PMID:2471197; ISO from OMIM; 5 more
- Phka1 (phosphorylase kinase alpha 1): ISO from ClinVar PMID:25741868

Disease: ornithine carbamoyltransferase deficiency
An urea cycle disorder that involves a mutated and ineffective form of the enzyme ornithine transcarbamylase.
Identifier: DOID:9271
Synonyms: deficiency disease, ornithine carbamoyltransferase; deficiency of citrulline phosphorylase; Ornithine Transcarbamylase Deficiencies; Ornithine Transcarbamylase Deficiency; Ornithine Transcarbamylase Deficiency Disease; ORNITHINE TRANSCARBAMYLASE DEFICIENCY, HYPERAMMONEMIA DUE TO
Parent terms: is a X-linked monogenic disease; is a Hyperammonemia; is a urea cycle disorder
